NONHSAG021038
Homo sapiens, miEAA, NPInter mature

microRNAs (11):
hsa-miR-5590-3p, hsa-miR-149-3p, hsa-miR-760, hsa-miR-145-3p, hsa-miR-369-3p, hsa-miR-5195-3p, hsa-miR-615-3p, hsa-miR-374a-3p, hsa-miR-374b-3p, hsa-miR-340-5p, hsa-miR-142-3p
